GO term: L-cysteine transmembrane transporter activity
Species: Gallus gallus
Database: Gene Ontology annotations
Description: Enables the transfer of L-cysteine from one side of a membrane to the other.
Identifier: GO:0033229
Parent terms: is a sulfur amino acid transmembrane transporter activity; is a neutral L-amino acid transmembrane transporter activity; is a L-amino acid transmembrane transporter activity
Aspect: molecular function
Evidence codes: IBA biological aspect of ancestor; IEA electronic annotation

Genes annotated directly (3):
- MFSD12 (major facilitator superfamily domain containing 12): enables, IBA; IEA
- SLC1A2 (solute carrier family 1 member 2): enables, IEA
- SLC1A1 (solute carrier family 1 member 1): enables, IBA; IEA
